# maintenance of Golgi location

Organism: Danio rerio
Source: Gene Ontology annotations
Aspect: biological process
Evidence codes: IBA biological aspect of ancestor

Any process in which the Golgi is maintained in a specific location within a cell and prevented from moving elsewhere.

Genes annotated directly (1):
- tbccd1 (TBCC domain containing 1): involved in, IBA

Identifier: GO:0051684
Synonyms: maintenance of Golgi apparatus localization; maintenance of Golgi body localization
Parent terms: is a Golgi localization; is a maintenance of organelle location
